# hereditary spastic paraplegia 10

Organism: Caenorhabditis elegans
Source: Alliance of Genome Resources disease annotations
Evidence codes: IEA electronic annotation

A hereditary spastic paraplegia that has material basis in mutation in the KIF5A gene on chromosome 12q13.

Associated genes (1):
- unc-116 (Kinesin heavy chain): implicated via orthology, IEA based on KIF5A (Hsa)

Identifier: DOID:0110763
Synonyms: autosomal dominant spastic paraplegia 10; autosomal dominant spastic paraplegia type 10; spastic paraplegia 10 with or without peripheral neuropathy; SPG10
Parent terms: is a autosomal dominant disease; is a hereditary spastic paraplegia
